Compound: Roflumilast
Species: Homo sapiens
Database: DSigDB
Evidence: approved drug, PubChem bioassay activity

Targets (4):
- PDE4B (phosphodiesterase 4B): IC50 0.000398 uM; IC50 0.00049 uM; IC50 0.00069 uM; IC50 0.0008 uM
- PDE4D (phosphodiesterase 4D): IC50 0.00027 uM; IC50 0.0008 uM; IC50 0.46 uM
- PDE4C (phosphodiesterase 4C): IC50 0.0008 uM
- PDE4A (phosphodiesterase 4A): IC50 0.00035 uM; IC50 0.00059 uM; IC50 0.0008 uM
